microRNA set: ADGRF5
Species: Homo sapiens
Database: miEAA, miRTarBase mature

microRNAs (1):
- hsa-miR-335-5p
